# PMC9038526-mmc1.xlsx-postCOVID LPS Vs Healthy L-symbols 98 IRF6

Organism: Homo sapiens
Source: Enrichr library Rummagene transcription factors
Set type: gene sets mined from supplementary tables of open-access papers
Resource: https://rummagene.com/

Genes (1118):
A2M ABCC5 ABCF2 ABCF2-H2BK1 ABCG1 ABCG2 ABHD15 ABHD17B ABHD5 ABHD6 ACAD8 ACAT2 ACBD3 ACKR3 ACOD1 ACOT7 ACP5 ACTL6A ACTN4 ADA ADAMTS14 ADARB1 ADCY3 ADGRE1 ADGRE2
ADGRE5 ADM ADSS1 AFAP1L1 AGK AGRP ALDH5A1 ALDH7A1 ALDOA ALOX15B AMDHD2 AMIGO2 AMMECR1 AMOTL1 AMPD2 ANKH ANKRD37 ANKZF1 ANTXR2 AOC3 APLN APOC1 APOL1 APOL2 ARHGAP22
ARHGAP26 ARHGAP35 ARHGAP6 ARHGEF28 ARHGEF40 ARHGEF5 ARL13B ARL4D ARMC6 ARMCX4 ARPIN ARSB ATF3 ATF7IP ATG16L2 ATG9B ATP2A3 ATP5F1D ATP6V0D2 ATP8B4 ATPAF1 ATPSCKMT AVPI1 B3GALNT1 B3GLCT
BAG3 BANP BATF BATF3 BBC3 BBLN BBS5 BCAR1 BCL2 BDP1 BEX3 BHLHE40 BIN1 BIRC7 BLM BLVRB BMP1 BORCS7 BRCA2 BRI3BP BST1 BTBD3 BTG2 C1QTNF1 C2CD5
C3AR1 C5AR2 CACNA2D4 CALCRL CALM2 CAMSAP1 CAPN11 CAPN5 CARD11 CARD14 CARD19 CARMIL1 CASD1 CASP4 CASP5 CASS4 CBFA2T3 CBLB CCDC149 CCDC170 CCDC85B CCL15 CCL2 CCL23 CCL28
CCL7 CCL8 CCM2L CCNB1 CCNB2 CCND2 CCNYL1 CCNYL2 CCNYL3 CCR2 CD14 CD163 CD209 CD22 CD226 CD300A CD300C CD300E CD300LF CD36 CD52 CD59 CD83 CD93 CDC20
CDC42BPA CDCA7L CDH23 CDKN2C CDYL2 CEBPB CEMIP CEMIP2 CEP19 CEP350 CEP70 CES4A CH25H CHAD CHAMP1 CHCHD10 CHDH CHI3L1 CHIT1 CHKA CHML CHST14 CHST2 CHST7 CIITA
CIPC CIRSR CKB CKS2 CLCN4 CLEC4A CLEC4D CLEC4E CLEC6A CLIP2 CLIP4 CLK1 CLK3 CNBP CNIH3 CNKSR3 CNOT12 CNOT6 CNPY4 COL24A1 COL6A1 COL6A2 COL8A2 COLQ COMMD7
COQ10A COQ2 CORO1A CPE CRABP2 CRELD2 CREM CRH CRISPLD2 CRY1 CRY2 CRYZ CSF1 CSF1R CSGALNACT1 CSNK2A1 CSNK2A3 CSTB CSTF2 CTSD CTSL CTSV CTSW CXCL1 CXCL2
CXCL3 CXCL5 CXCL6 CXCR4 CYB5A CYB5R2 CYP20A1 CYP27B1 CYP2R1 CYP3A5 CYP4V2 CYSLTR1 CYTH3 CYTL1 DAB2 DBP DCBLD2 DDIT3 DDO DDX20 DENND2B DEPP1 DEXI DGAT2 DGCR8
DGKD DHCR24 DHDH DHFR DHFR2 DHRS11 DHRS13 DHRS9 DHX34 DISC1 DLEC1 DLEU7 DNAJB1 DNAJB5 DNAJC10 DNAJC25 DNAJC25-GNG10 DNAJC6 DNASE2B DNER DNM1 DNMBP DOCK3 DOCK5 DOCK6
DOLK DPH1 DPY19L1 DPYSL3 DSC2 DSE DUSP4 DUSP5 DUSP6 DYNC2H1 DYSF EAF1 EDEM3 EEF1AKMT3 EEIG2 EEPD1 EGFL7 EGR1 EIF4A1 EIF4EBP1 EIF5A2 ELK3 ELL ELOVL3 EMD
ENC1 ENPP2 ENTHD1 EPB41L1 EPHA1 EPHB1 ERCC4 ERCC8 ERP29 ETS1 ETV5 EVC EVL EXOC6 EXOSC5 EXTL3 FABP3 FADS2 FAM13A FAM151B FAM193B FAM20A FANCE FBP1 FBXL15
FBXL4 FBXO31 FBXO45 FCGR1A FCGR1BP FDX1 FFAR2 FGFR1 FGR FHAD1 FICD FILIP1L FKBP4 FKBP9 FKRP FKTN FLI1 FLVCR1 FMO5 FN1 FNBP4 FOLR1 FOS FOXN2 FOXRED2
FPR1 FSD1L FTL FUT8 FZD1 FZD4 G6PD GAB1 GADD45B GADD45G GALC GALM GALNT1 GALNT10 GALNT12 GAPT GARRE1 GATAD2B GBP5 GCNT1 GDF15 GEM GGTA1 GIMAP6 GIMAP8
GK5 GLDN GLIS3 GLT1D1 GM2A GNG12 GOLIM4 GOLPH3L GPC4 GPD1 GPI GPR141 GPR161 GPR35 GPR65 GPR68 GPX3 GRAMD1B GRHL1 GRIN3A GSPT2 GSTM2 GSTM4 GTF2H2 GTF2H2C
GTF2H2C_2 GTF2IRD1 GUK1 H2AC4 H2AC8 H2BC11 HAGHL HAVCR1 HCAR2 HCAR3 HCST HDAC10 HDAC4 HDGFL3 HEATR3 HEATR5A HES2 HFE HIF1A HILPDA HIPK2 HK2 HLA-DOA HMG20B HMGA1
HMGB2 HMOX1 HPCAL1 HPS3 HPSE HRH1 HS6ST1 HSD11B1 HSF1 HSP90AB1 HSP90AB3P HSPB1 HSPE1 HSPG2 HSPH1 HYCC1 HYCC2 IBA57 ICA1 ICOSLG ID2 ID3 IDH2 IER5L IFT46
IFT54 IFT88 IGFBP2 IGFBP4 IGSF10 IKBIP IKBKE IKZF2 IL1A IL1R1 IL27 IL4I1 IL6 IL6R IL7R INF2 INKA2 INPP5F INSIG1 INTS2 INTS7 IQGAP3 IRAK1 IRF1 IRF8
ISCA1 ISG20 ITGA3 ITGA4 ITGA5 ITGA6 ITGAE ITGAV ITGB3 ITPKB ITPRIPL2 JAK3 JAKMIP2 JUN KANK3 KAT14 KATNAL1 KBTBD7 KBTBD8 KCNA10 KCNC4 KCNE1 KCNJ2 KCNJ5 KCTD3
KCTD7 KDM8 KIAA0232 KIAA0586 KIAA1614 KIF20A KIF2A KIFBP KIFC3 KL KLHL18 KLHL24 KLHL6 KRABD3 KRABD5 KRCC1 KREMEN1 L3MBTL4 LACC1 LAD1 LAMC1 LANCL2 LARS2 LAT2 LCMT2
LDHB LDHD LDLRAD3 LDLRAP1 LGALS3 LGALS9 LGALS9B LGALS9C LIG4 LILRA1 LILRA2 LILRA3 LILRA4 LILRA5 LILRA6 LILRB1 LILRB2 LILRB5 LIMD1 LIMD2 LIMK2 LIMS2 LIN7A LIPA LPL
LPO LRP3 LRRC25 LRRC45 LRRCC1 LRRK2 LSM6 LSP1 LTBP2 LTBP3 M1AP MAF MAFB MAN1A2 MANF MAP10 MAP2K6 MARCKSL1 MARVELD1 MAST2 MCM3 MCM4 MCRIP2 MCU ME3
MED15 MEF2C MEFV MEI1 MERTK METTL1 METTL25 METTL26 MFAP5 MFGE8 MFSD12 MGLL MIER3 MILR1 MIMS1 MIOS MIS12 MISP3 MKI67 MKKS MLKL MLLT3 MMP1 MMP10 MMP8
MNMIP1 MON1A MPEG1 MPHOSPH6 MPP7 MRC2 MRPL44 MRTFB MRTO4 MS4A6A MS4A6E MSL3 MT-ATP8 MTFR2 MTHFD1 MTMR9 MTOR MXD1 MXI1 MYBL2 MYBPH MYCL MYCLP1 MYH11 MYO1A
MYO9B MYOZ1 N4BP3 NAA40 NAA80 NAB1 NAIP NAMPT NAT1 NAT2 NCF1 NCF1B NCF1C NCK2 NCKIPSD NCOA5 NCOR2 NDFIP2 NDRG1 NDUFB8 NECTIN1 NEDD9 NEIL1 NFE2L3 NFKBIZ
NFYB NGFR NGLY1 NHSL1 NIN NINJ2 NIPAL4 NLRC4 NLRP12 NMNAT2 NOCT NPR1 NPRL2 NR1D1 NR1H3 NR2C2AP NRP1 NRP2 NT5E NUP210 NXPE3 OBSCN OGFR OPTN OR6N1
OSBPL3 OSGIN2 OVOL1 P2RY1 P2RY6 PABPC4 PADI2 PALLD PALM2AKAP2 PARP6 PAXBP1 PCARE PCOLCE2 PDE2A PDE4D PDGFB PDGFC PDLIM5 PDP1 PDPN PEBP4 PEDS1 PEDS1-UBE2V1 PER1 PER3
PEX14 PFKP PHF3 PID1 PIF1 PIGC PIGF PIGM PIGX PIK3CD PIK3IP1 PIK3R6 PIM1 PKP2 PLA2G15 PLA2G4C PLA2G7 PLAAT3 PLAU PLBD1 PLCD1 PLCD3 PLEK2 PLEKHG2 PLEKHG3
PLIN2 PLK3 PLOD2 PLPP6 PLXNA2 PM20D2 POC5 PODXL POFUT1 POP5 POU2F2 PPBP PPDPF PPIL1 PPIP5K1 PPM1H PPM1L PPME1 PPP1R15A PPP2R5B PPP4R1 PRDM2 PRKCA PRKCB PRKDC
PROC PRR33 PRUNE2 PRXL2B PSD3 PSPH PTCRA PTGER2 PTGES PTGFRN PTK2 PTPN13 PTPN22 PTPN4 PTTG1 PTTG2 PTTG3P PUS7L PVR PWWP2A PWWP2B PXK QPRT RAB20 RAB39A
RAB3A RAD51D RALGDS RANBP6 RAPGEF3 RARG RASGEF1B RASGRP3 RASGRP4 RASSF2 RASSF7 RAVER2 RBP4 RCBTB1 RCL1 RESF1 RETN REV3L RFX2 RGCC RGS18 RGS2 RHOBTB3 RHOF RHOH
RHOU RIC8B RILPL1 RIMS3 RIPOR2 RMI1 RNASEH2C RNF126 RNF170 RNF227 RNGTT RPL3 RPL36 RPLP0 RPLP0P6 RPLP1 RPS2 RPS28 RPS5 RRAGD RRM2 RRP1 RTN4IP1 RUBCNL S100A16
S100A8 S100A9 SAC3D1 SACS SAP30 SARM1 SCAMP5 SCARB1 SCD SCG3 SDHA SEC14L2 SEMA7A SEPTIN10 SEPTIN9 SERPINB8 SERPINB9 SERPINF1 SERPINH1 SERPINI1 SFI1 SFMBT1 SFXN5 SGF29 SGK1
SGPL1 SGSH SH3BP5 SH3PXD2B SHB SHPK SIGLEC10 SIGLEC11 SIGLEC14 SIGLEC16 SIGLEC5 SLA SLAMF8 SLC12A2 SLC16A10 SLC16A6 SLC16A7 SLC17A9 SLC19A1 SLC19A2 SLC25A12 SLC25A29 SLC26A11 SLC26A2 SLC27A1
SLC27A3 SLC28A3 SLC29A1 SLC29A3 SLC2A1 SLC2A14 SLC2A3 SLC2A5 SLC35A5 SLC35B4 SLC35E4 SLC36A1 SLC37A2 SLC38A12 SLC39A14 SLC39A8 SLC46A3 SLC47A1 SLC47A2 SLC48A1 SLC51A SLC66A1 SLC6A8 SLC7A1 SLC7A11
SLC7A8 SLC9A7 SLC9A9 SLCO2B1 SLCO4A1 SLFN12 SLFN12L SLX4IP SMAD6 SMIM19 SMTNL1 SNCA SNRPA SNRPA1 SOCS2 SOCS6 SORBS3 SOX13 SPACA6 SPARC SPNS1 SPON2 SPSB1 SPTBN1 SPTBN4
SRD5A3 STAU2 STEAP3 STK10 STK17B STON1 STON1-GTF2A1L STX2 SYNGAP1 SYT17 TACSTD2 TAFA4 TAGAP TANGO6 TASL TASOR TBC1D14 TBC1D2 TBL1XR1 TCF4 TCHH TDRKH TEC TECPR2 TECR
TESK2 TESPA1 TEX261 TFDP1 TFDP3 TFEB TGFA TGFB1 TGFBI THBS1 THOP1 THRA TICAM1 TIFA TIGAR TIMM10 TIMP1 TIMP3 TIPARP TK2 TLNRD1 TLR5 TLR8 TM4SF19 TMBIM4
TMEM114 TMEM121B TMEM132A TMEM135 TMEM140 TMEM158 TMEM167A TMEM170B TMEM176A TMEM176B TMEM178A TMEM229B TMEM237 TMEM38B TMEM65 TMEM67 TMEM71 TMEM91 TMOD2 TMTC4 TNFRSF8 TNFSF14 TNFSF9 TNIP3 TNNI2
TNNT3 TNS1 TOGARAM2 TOP2A TOR1AIP1 TP53 TPRA1 TPX2 TRAF4 TRAM2 TRANK1 TREM2 TREML2 TRIB3 TRIM37 TRIP10 TROAP TRPM2 TRPS1 TSEN34 TSEN54 TSKU TTLL4 TTPAL TTYH2
TUBA4A TUBE1 TUFT1 TXN TYSND1 UAP1 UBASH3B UBC UBE2E3 UBE2L6 UBTD2 UPP1 UQCC5 UQCRH UQCRHL URB2 USP1 USP12 USP2 USP27X USP31 USP46 VAT1 VAV2 VAV3
VCAN VMP1 VNN1 VPS54 VRK2 VSIR VTN VWF WARS1 WDFY1 WDFY3 WDHD1 WDR35 WHRN WWTR1 XKR8 XYLT1 YES1 ZBTB14 ZBTB25 ZBTB39 ZBTB7C ZC3H12D ZCCHC24 ZDBF2
ZDHHC2 ZFHX2 ZFP3 ZFP30 ZFPL1 ZFYVE28 ZKSCAN2 ZKSCAN3 ZKSCAN4 ZMAT1 ZMYND15 ZNF180 ZNF182 ZNF217 ZNF268 ZNF280D ZNF281 ZNF316 ZNF319 ZNF334 ZNF354A ZNF385A ZNF445 ZNF469 ZNF484
ZNF486 ZNF506 ZNF532 ZNF605 ZNF622 ZNF629 ZNF641 ZNF679 ZNF689 ZNF703 ZNF722 ZNF735 ZNF780A ZNF780B ZNF804A ZSCAN18 ZSCAN20 ZSCAN26

Study: PMC9038526
